COLGALT1
Homo sapiens, miEAA, miRTarBase mature

microRNAs (50):
hsa-miR-328-5p hsa-miR-6887-3p hsa-miR-4433a-3p hsa-miR-3934-5p hsa-miR-128-1-5p hsa-miR-7112-5p hsa-miR-6849-3p hsa-miR-6845-5p hsa-miR-3151-5p hsa-miR-124-3p hsa-miR-4489 hsa-miR-744-5p hsa-miR-664b-5p hsa-miR-3650 hsa-miR-4768-3p hsa-miR-6846-5p hsa-miR-1288-5p hsa-miR-3926 hsa-miR-125a-3p hsa-miR-4654 hsa-miR-98-5p hsa-miR-155-5p hsa-miR-128-2-5p hsa-miR-4685-5p hsa-miR-6848-5p
hsa-miR-3614-5p hsa-miR-6853-5p hsa-miR-6798-5p hsa-miR-6885-5p hsa-miR-764 hsa-miR-532-3p hsa-miR-3911 hsa-miR-492 hsa-miR-4769-5p hsa-miR-147a hsa-miR-4786-5p hsa-miR-4786-3p hsa-miR-548s hsa-miR-6867-5p hsa-miR-7113-5p hsa-miR-4733-3p hsa-miR-4648 hsa-miR-6778-5p hsa-miR-1233-5p hsa-miR-1227-5p hsa-miR-3190-5p hsa-miR-6837-5p hsa-miR-6762-5p hsa-miR-6515-3p hsa-miR-644a
